# negative regulation of cell proliferation involved in heart morphogenesis (GO:2000137)

Organism: Homo sapiens
Source: miEAA, GO Annotations indirect mature

microRNAs (6):
hsa-let-7i-5p, hsa-miR-1226-3p, hsa-miR-128-3p, hsa-miR-137-3p, hsa-miR-206, hsa-miR-22-3p
